GO term: inositol phosphate metabolic process
Species: Macaca mulatta
Database: Gene Ontology annotations
Description: The chemical reactions and pathways involving inositol phosphate, 1,2,3,4,5,6-cyclohexanehexol, with one or more phosphate groups attached.
Identifier: GO:0043647
Synonyms: inositol phosphate metabolism
Parent terms: is a organophosphate metabolic process; is a polyol metabolic process
Child terms with annotated genes: inositol trisphosphate metabolic process (3); inositol phosphate biosynthetic process (10); diphosphoinositol polyphosphate metabolic process (4); inositol phosphate catabolic process (4)
Aspect: biological process
Evidence codes: IEA electronic annotation

Genes annotated directly: involved in, IEA (11):
- ITPKC (inositol-trisphosphate 3-kinase C)
- IP6K2 (inositol hexakisphosphate kinase 2)
- OCRL (OCRL inositol polyphosphate-5-phosphatase)
- INPP5B (inositol polyphosphate-5-phosphatase B)
- ITPKA (inositol-trisphosphate 3-kinase A)
- PLEK (pleckstrin)
- IPMK (inositol polyphosphate multikinase)
- INPP5A (inositol polyphosphate-5-phosphatase A)
- ITPKB (inositol-trisphosphate 3-kinase B)
- IP6K1 (inositol hexakisphosphate kinase 1)
- IP6K3 (inositol hexakisphosphate kinase 3)

Further genes annotated to more specific terms (8):
IPPK, ITPK1, LOC695959, NUDT10, NUDT3, NUDT4, PPIP5K1, PPIP5K2
